hippo signaling
Sus scrofa, Gene Ontology annotations

An intracellular signaling cascade that starts with the activation of hippo (STK4/MST1 and STK3/MST2 in mammals and hpo kinase in Drosophila). Hippo then phosphorylates LATS1/2, which in turn phosphoylates the transcriptional co-activator YAP1 (yki in Drosophila), leading to its cytosolic retention and/or degradation.

Identifier: GO:0035329
Synonyms: hippo signal transduction; hippo signaling pathway
Parent terms: is a intracellular signal transduction
Aspect: biological process
Evidence codes: IBA biological aspect of ancestor; IEA electronic annotation

Genes annotated directly: involved in, IBA; IEA (6):
- LATS1 (large tumor suppressor kinase 1)
- LATS2 (large tumor suppressor kinase 2)
- STK3 (serine/threonine kinase 3)
- STK4 (serine/threonine kinase 4)
- WWTR1 (WW domain containing transcription regulator 1)
- YAP1 (Yes1 associated transcriptional regulator)

Genes annotated directly: involved in, IBA (4):
- A0A287AEC1
- AMOT (angiomotin)
- AMOTL1 (angiomotin like 1)
- AMOTL2 (angiomotin like 2)

Genes annotated directly: involved in, IEA; IBA (4):
SAV1, TEAD4, TEAD3, TEAD2

Genes annotated directly: involved in, IEA (8):
- DCHS1 (dachsous cadherin-related 1)
- FAT4 (FAT atypical cadherin 4)
- MOB1A (MOB kinase activator 1A)
- NF2 (NF2, moesin-ezrin-radixin like (MERLIN) tumor suppressor)
- TEAD1 (TEA domain transcription factor 1)
- WWC1 (WW and C2 domain containing 1)
- WWC2 (WW and C2 domain containing 2)
- WWC3 (WWC family member 3)
